Organism: Drosophila melanogaster
Source: FlyBase phenotype annotations (phenotypic class, or the anatomical structure affected)

Genes whose perturbation gives this phenotype (1):
- Mmp1 (Matrix metalloproteinase 1): Mmp1<2> PMID:12530966

Phenotype: second instar larval cuticle
Cuticle of the second instar larva. It has wavy ridges on its inner surface (Tajiri et al., 2017).
Identifier: FBbt:00004985
Parent terms: is a embryonic/larval cuticle
